regulation of protein localization to nucleolus
Gallus gallus, Gene Ontology annotations

Any process that modulates the frequency, rate or extent of protein localization to nucleolus.

Identifier: GO:1904749
Synonyms: regulation of protein localisation in nucleolus; regulation of protein localisation to nucleolus; regulation of protein localization in nucleolus
Parent terms: is a regulation of protein localization to nucleus
Regulates: regulates protein localization to nucleolus
Child terms with annotated genes: negative regulation of protein localization to nucleolus (1); positive regulation of protein localization to nucleolus (4)
Aspect: biological process
Evidence codes: IEA electronic annotation

Genes annotated directly (2):
- GLUL (glutamate-ammonia ligase): involved in, IEA
- NVL (nuclear VCP-like): involved in, IEA

Further genes annotated to more specific terms (5):
POLR1A, TERT, NMD3, MCRS1, PINX1
